Organism: Candida albicans SC5314
Source: Gene Ontology annotations
Aspect: biological process
Evidence codes: IBA biological aspect of ancestor

Genes annotated directly (1):
- ATG11: involved in, IBA

GO term: ribophagy
The selective degradation of mature ribosomes by macroautophagy.
Identifier: GO:0034517
Parent terms: is a macroautophagy
